GO term: carnitine O-acyltransferase activity
Species: Homo sapiens
Database: Gene Ontology annotations
Description: Catalysis of the transfer of an acyl group to an oxygen atom on the carnitine molecule.
Identifier: GO:0016406
Parent terms: is a acyltransferase activity, transferring groups other than amino-acyl groups
Child terms with annotated genes: carnitine O-acetyltransferase activity (1); carnitine O-palmitoyltransferase activity (3); carnitine O-octanoyltransferase activity (3)
Aspect: molecular function
Evidence codes: EXP inferred from experiment; TAS traceable author statement

Genes annotated directly (2):
- CPT2 (carnitine palmitoyltransferase 2): enables, EXP PMID:20538056; EXP PMID:7711730
- CRAT (carnitine O-acetyltransferase): enables, TAS

Further genes annotated to more specific terms (3):
CPT1A CPT1B CROT
